GO0033158 regulation of protein import into nucleus translocation
Homo sapiens, miEAA, miRWalk GO mature

microRNAs (68):
- hsa-miR-515-3p
- hsa-miR-149-5p
- hsa-miR-28-5p
- hsa-miR-1301-3p
- hsa-let-7f-5p
- hsa-miR-208b-3p
- hsa-miR-20b-5p
- hsa-miR-181c-5p
- hsa-miR-299-5p
- hsa-miR-505-5p
- hsa-miR-423-3p
- hsa-miR-372-3p
- hsa-let-7c-5p
- hsa-miR-335-5p
- hsa-miR-10b-5p
- hsa-miR-93-5p
- hsa-miR-520b-3p
- hsa-miR-519c-3p
- hsa-miR-503-5p
- hsa-miR-106a-5p
- hsa-miR-128-3p
- hsa-miR-34a-5p
- hsa-miR-222-3p
- hsa-miR-215-5p
- hsa-let-7a-5p
- hsa-miR-146b-5p
- hsa-miR-298
- hsa-miR-216a-5p
- hsa-miR-182-5p
- hsa-miR-657
- hsa-miR-639
- hsa-miR-192-5p
- hsa-miR-199a-5p
- hsa-miR-181b-5p
- hsa-miR-146a-5p
- hsa-miR-519b-3p
- hsa-miR-9-5p
- hsa-miR-363-3p
- hsa-miR-615-3p
- hsa-miR-519d-3p
- hsa-miR-208a-3p
- hsa-miR-145-5p
- hsa-miR-106b-5p
- hsa-miR-1229-3p
- hsa-miR-20a-5p
- hsa-miR-302a-3p
- hsa-miR-449b-5p
- hsa-miR-1260b
- hsa-miR-181a-5p
- hsa-miR-124-3p
- hsa-miR-449a
- hsa-miR-331-3p
- hsa-miR-21-5p
- hsa-miR-519a-3p
- hsa-miR-520h
- hsa-miR-17-5p
- hsa-miR-519e-3p
- hsa-miR-96-5p
- hsa-miR-572
- hsa-miR-98-5p
- hsa-miR-132-3p
- hsa-miR-654-3p
- hsa-miR-520a-3p
- hsa-miR-125a-5p
- hsa-miR-942-5p
- hsa-miR-345-5p
- hsa-miR-217-5p
- hsa-miR-138-5p
